Organism: Homo sapiens
Source: Harmonizome
curated annotations of genes with biological processes

## peptidyl-arginine N-methylation
The addition of a methyl group onto a nitrogen atom of an arginine residue in a protein. (Gene Ontology, GO_0035246)
Genes: PRMT5

## lactam catabolic process
Genes: DPEP1

## negative regulation of centrosome cycle
Any process that stops, prevents, or reduces the frequency, rate or extent of the centrosome cycle. (Gene Ontology, GO_0046606)
Genes: CCNF, CENATAC, NPM1, TMEM67

## ruffle assembly
The aggregation, arrangement and bonding together of a set of components to form a ruffle, a projection at the leading edge of a crawling cell; the protrusions are supported by a microfilament meshwork. The formation of ruffles (also called membrane ruffling) is thought to be controlled by a group of enzymes known as Rho GTPases, specifically RhoA, Rac1 and cdc42. (Gene Ontology, GO_0097178)
Genes: AIF1, AIF1L, ARF6, INPP5K, PIP5K1A, RNASE1

## negative regulation of 3'-UTR-mediated mRNA stabilization
Genes: METTL16, QKI, ZFP36

## polyubiquitinated misfolded protein transport
The directed movement of misfolded polyubiquitinated proteins in a cell, including the movement of proteins between specific compartments or structures within a cell. (Gene Ontology, GO_0070845)
Genes: HDAC6

## regulation of lung ciliated cell differentiation
Any process that modulates the frequency, rate or extent of lung ciliated cell differentiation. (Gene Ontology, GO_1901246)
Genes: FOXJ1, IL13, TP73

## negative regulation of muscle tissue development
Any process that stops, prevents or reduces the frequency, rate or extent of muscle tissue development. (Gene Ontology, GO_1901862)
Genes: BMP4, SIRT2, SOX15

## astral microtubule nucleation
Genes: CPAP

## epididymis development
Genes: ADAM7

## smooth muscle cell proliferation
The multiplication or reproduction of smooth muscle cells, resulting in the expansion of a cell population. (Gene Ontology, GO_0048659)
Genes: CCN3, NAA35

## negative regulation of Schwann cell migration
Genes: CERS2

## postsynaptic specialization assembly
Genes: PTEN, RELN, SHANK3

## smooth muscle hyperplasia
A process, occurring in smooth muscle, in which there is an increase in cell number by cell division, often leading to an increase in the size of an organ. (Gene Ontology, GO_0014806)
Genes: HMOX1, NANOS3

## response to staurosporine
Any process that results in a change in state or activity of a cell or an organism (in terms of movement, secretion, enzyme production, gene expression, etc.) as a result of a staurosporine stimulus. (Gene Ontology, GO_0072733)
Genes: CASP3, CASP6, CASP7

## zonula adherens assembly
Assembly of the zonula adherens, a cell-cell adherens junction which forms a continuous belt near the apex of epithelial cells. (Gene Ontology, GO_0045186)
Genes: ABI2

## dopamine biosynthetic process
The chemical reactions and pathways resulting in the formation of dopamine, a catecholamine neurotransmitter and a metabolic precursor of noradrenaline and adrenaline. (Gene Ontology, GO_0042416)
Genes: DAO, DDC, GCH1, SNCA, TGFB2, TH

## ubiquinone biosynthetic process via 3,4-dihydroxy-5-polyprenylbenzoate
Genes: COQ3, UBIAD1

## cranial nerve maturation
Genes: CNGB1, SLC24A4

## FAD metabolic process
The chemical reactions and pathways involving FAD, the oxidized form of flavin adenine dinucleotide. (Gene Ontology, GO_0046443)
Genes: FLAD1

## purine deoxyribonucleotide biosynthetic process
The chemical reactions and pathways resulting in the formation of purine deoxyribonucleotide, a compound consisting of deoxyribonucleoside (a purine base linked to a deoxyribose sugar) esterified with a phosphate group at either the 3' or 5'-hydroxyl group of the sugar. (Gene Ontology, GO_0009153)
Genes: AK5, GUK1

## thiamine diphosphate metabolic process
The chemical reactions and pathways involving thiamine diphosphate, a derivative of thiamine (vitamin B1) which acts as a coenzyme in a range of processes including the Krebs cycle. (Gene Ontology, GO_0042357)
Genes: THTPA, TPK1

## negative regulation of oligodendrocyte apoptotic process
Any process that stops, prevents or reduces the frequency, rate or extent of oligodendrocyte apoptotic process. (Gene Ontology, GO_1900142)
Genes: GAS6

## alveolar primary septum development
The progression of a primary alveolar septum over time, from its formation to the mature structure. A primary alveolar septum is a specialized epithelium that surrounds the saccule as it forms. (Gene Ontology, GO_0061143)
Genes: STRA6

## positive regulation of cardiac muscle contraction
Any process that increases the frequency, rate or extent of cardiac muscle contraction. (Gene Ontology, GO_0060452)
Genes: ADRA1A, CHGA, KCNQ1, NPPA, RGS2

## neural crest cell fate specification
The process in which a cell becomes capable of differentiating autonomously into a neural crest cell in an environment that is neutral with respect to the developmental pathway; upon specification, the cell fate can be reversed. (Gene Ontology, GO_0014036)
Genes: GSC, SOX9

## GDP-L-fucose metabolic process
The chemical reactions and pathways involving GDP-L-fucose, a substance composed of L-fucose in glycosidic linkage with guanosine diphosphate. (Gene Ontology, GO_0046368)
Genes: FCSK, FPGT, FUT8, GMDS, SLC35C1

## borate transport
The directed movement of borate into, out of or within a cell, or between cells, by means of some agent such as a transporter or pore. Borate is the anion (BO3)3-; boron is a group 13 element, with properties which are borderline between metals and non-metals. (Gene Ontology, GO_0046713)
Genes: SLC4A11

## negative regulation of matrix metallopeptidase secretion
Genes: CD200

## regulation of icosanoid secretion
Any process that modulates the frequency, rate or extent of the controlled release of an icosanoid from a cell. (Gene Ontology, GO_0032303)
Genes: CYP4A11, CYP4F2, SYK


Collection: GO Biological Process Annotations 2025
